adult optic lobe neuron
Drosophila melanogaster, Alliance of Genome Resources curated wild-type expression

Neuron that has its cell body in the adult optic lobe. These neurons develop from neuroblasts of the larval optic anlage (Hofbauer and Campos-Ortega, 1990).

Identifier: FBbt:00003702
Parent terms: is a supraesophageal ganglion neuron; is a anterior ectoderm derivative; is a adult CNS neuron
Child terms with annotated genes: distal medullary amacrine neuron (13); proximal medullary amacrine neuron Pm1 (1); proximal medullary amacrine neuron Pm8 (1); medulla tangential neuron Mt1 (1); medulla tangential neuron Mt4 (1); lobula intrinsic neuron Li1 (1); optic lobe intrinsic columnar neuron (64); proximal medullary amacrine neuron Pm3 (2); lobula intrinsic neuron ChaLinew1 (1); proximal medullary amacrine neuron PmLM7 (1); proximal medullary amacrine neuron Pm9-10 (1); adult fruitless Lo neuron (1); adult fruitless M neuron (1); proximal medullary amacrine neuron Pm4 (1); lobula plate intrinsic neuron LPi4-3 (1); lobula plate intrinsic neuron LPi3-4 (1)

Genes expressed here (21):
- Ac3 (Adenylate cyclase 3): (adult stage, western) PMID:10656970
- ChAT (Choline acetyltransferase): (adult stage, immunohistochemistry) PMID:10441750
- ort (ora transientless): (adult stage, in situ reporter) PMID:18957224
- VGlut (Vesicular glutamate transporter): (adult stage, in situ reporter) PMID:18957224
- sei (seizure): (adult stage, RNA in situ) PMID:24642409
- ninaD (neither inactivation nor afterpotential D): (adult stage, RNA in situ) PMID:17344064; (adult stage, in situ reporter) PMID:17344064
- FMRFa (FMRFamide): (adult stage, in situ reporter) PMID:8439413
- gek (genghis khan): (pupal stage P6, immunohistochemistry) PMID:22007130; (pupal stage P5, immunohistochemistry) PMID:22007130
- Vsx1 (Visual system homeobox 1): (adult stage, in situ reporter) PMID:21368278
- robo1 (roundabout 1): (adult stage, in situ reporter) PMID:35348658
- CaMKII (Calcium/calmodulin-dependent protein kinase II): (adult stage, RNA in situ) PMID:10403830
- Got1 (Glutamate oxaloacetate transaminase 1): (adult stage, in situ reporter)
- ninaB (neither inactivation nor afterpotential B): (adult stage, in situ reporter) PMID:17344064; (adult stage, RNA in situ) PMID:17344064
- Oamb (Octopamine receptor in mushroom bodies): (adult stage, in situ reporter) PMID:25743690
- jus (julius seizure): (adult stage, in situ reporter) PMID:28082408
- lncRNA:roX1 (long non-coding RNA on the X 1): (adult stage, RNA in situ) PMID:9038337
- nSyb (neuronal Synaptobrevin): (adult stage, in situ reporter) PMID:28029094; (adult stage, in situ reporter) PMID:25964354
- vvl (ventral veins lacking): (adult stage, in situ reporter) PMID:22174086
- lncRNA:roX2 (long non-coding RNA on the X 2): (adult stage, RNA in situ) PMID:9038337
- su(Hw) (suppressor of Hairy wing): (third instar larval stage, immunohistochemistry) PMID:23884443
- ppk29 (pickpocket 29): (adult stage, RNA in situ) PMID:24642409

Further genes annotated to more specific terms (62):
- fru (fruitless)
- AstC-R2 (Allatostatin C receptor 2)
- nAChRalpha2 (nicotinic Acetylcholine Receptor alpha2)
- GluClalpha (Glutamate-gated chloride channel subunit alpha)
- clumsy (clumsy)
- ap (apterous)
- NetA (Netrin-A)
- DIP-alpha (Dpr-interacting protein alpha)
- sdk (sidekick)
- nAChRbeta2 (nicotinic Acetylcholine Receptor beta2)
- Sox102F (Sox102F)
- nAChRalpha3 (nicotinic Acetylcholine Receptor alpha3)
- VAChT (Vesicular acetylcholine transporter)
- nAChRalpha7 (nicotinic Acetylcholine Receptor alpha7)
- grn (grain)
- DIP-zeta (Dpr-interacting protein zeta)
- dac (dachshund)
- AstA (Allatostatin A)
- gcm (glial cells missing)
- CG42458 (uncharacterized protein)
- SoxN (SoxNeuro)
- Grik (grik)
- GABA-B-R2 (metabotropic GABA-B receptor subtype 2)
- oc (ocelliless)
- nAChRalpha1 (nicotinic Acetylcholine Receptor alpha1)
- Bicra (BRD4 interacting chromatin remodeling complex associated protein)
- Lim3 (Lim3)
- nAChRalpha5 (nicotinic Acetylcholine Receptor alpha5)
- hth (homothorax)
- DIP-eta (Dpr-interacting protein eta)
- bsh (brain-specific homeobox)
- NetB (Netrin-B)
- AstC-R1 (Allatostatin C receptor 1)
- Ih (I[[h]] channel)
- timeout (timeout)
- DIP-delta (Dpr-interacting protein delta)
- VGAT (Vesicular GABA Transporter)
- Met (Methoprene-tolerant)
- Eaat1 (Excitatory amino acid transporter 1)
- mbl (muscleblind)
- toy (twin of eyeless)
- CG11155 (uncharacterized protein)
- ato (atonal)
- alpha-Man-Ia (alpha-Mannosidase class I a)
- KaiR1D (Kainate-type ionotropic glutamate receptor subunit 1D)
- Gad1 (Glutamic acid decarboxylase 1)
- ct (cut)
- Wnt4 (Wnt oncogene analog 4)
- CadN (Cadherin-N)
- nAChRbeta1 (nicotinic Acetylcholine Receptor beta1)
- Rdl (Resistant to dieldrin)
- nAChRalpha4 (nicotinic Acetylcholine Receptor alpha4)
- DIP-epsilon (Dpr-interacting protein epsilon)
- DIP-beta (Dpr-interacting protein beta)
- DIP-theta (Dpr-interacting protein theta)
- elav (embryonic lethal abnormal vision)
- DIP-gamma (Dpr-interacting protein gamma)
- kn (knot)
- Fas2 (Fasciclin 2)
- ey (eyeless)
- Dll (Distal-less)
- amn (amnesiac)
